# increased cell death

Organism: Mus musculus
Source: Mouse Genome Informatics, Mammalian Phenotype annotations of single-gene genotypes
Further genes annotated only to more specific terms: 978

increased occurrence of the cessation of function at the cellular level

Genes whose perturbation gives this phenotype (13):
- Dnajb9 (DnaJ heat shock protein family (Hsp40) member B9): Dnajb9<Gt(KST256)Byg>/Dnajb9<Gt(KST256)Byg> PMID:24336520
- Tlr4 (toll-like receptor 4): Tlr4<lps-7Btlr>/Tlr4<lps-7Btlr>; Tlr4<lps-7Btlr>/Tlr4<+>; Tlr4<Lps-8Btlr>/Tlr4<Lps-8Btlr>; 1 more
- Stip1 (stress-induced phosphoprotein 1): Stip1<tm1.2Mamp>/Stip1<tm1.2Mamp> PMID:23729591
- Wdr62 (WD repeat domain 62): Wdr62<Gt(AF0003)Wtsi>/Wdr62<Gt(AF0003)Wtsi> PMID:24875059
- Xpo4 (exportin 4): Xpo4<em1Gshan>/Xpo4<+> PMID:36182935
- Rev3l (REV3 like, DNA directed polymerase zeta catalytic subunit): Rev3l<tm1Rwd>/Rev3l<tm1Rwd> PMID:11050392
- Sod2 (superoxide dismutase 2, mitochondrial): Sod2<tm1(rtTA*M2,tetO)Jsg>/Sod2<tm1(rtTA*M2,tetO)Jsg> PMID:23862693
- Washc1 (WASH complex subunit 1): Washc1<tm1.1Xya>/Washc1<tm1.1Xya> PMID:23974797
- Gmnc (geminin coiled-coil domain containing): Gmnc<tm1.1Strc>/Gmnc<tm1.1Strc> PMID:26933123
- Pi4ka (phosphatidylinositol 4-kinase alpha): Pi4ka<m1Btlr>/Pi4ka<m1Btlr>
- Ripk1 (receptor (TNFRSF)-interacting serine-threonine kinase 1): Ripk1<tm1.1Vmd>/Ripk1<tm1.1Vmd> PMID:24557836
- Ddrgk1 (DDRGK domain containing 1): Ddrgk1<tm1b(EUCOMM)Hmgu>/Ddrgk1<tm1b(EUCOMM)Hmgu> PMID:26544067
- Irf9 (interferon regulatory factor 9): Irf9<M1Btlr>/Irf9<M1Btlr>; Irf9<M1Btlr>/Irf9<+>

Identifier: MP:0012556
Synonyms: decreased cell viability
Parent terms: is a abnormal cell death
Child terms with annotated genes: increased apoptosis (983)
